Organism: Xenopus tropicalis
Source: Gene Ontology annotations
Aspect: biological process
Evidence codes: IEA electronic annotation

Genes annotated directly (1):
- adat2 (adenosine deaminase, tRNA-specific 2): acts upstream of or within, IEA

GO term: tRNA wobble adenosine to inosine editing
The process in which an adenosine at position 34 of a tRNA is post-transcriptionally converted to inosine. The wobble nucleoside of the tRNA sequence  (position 34) corresponds to the first position of the anticodon.
Identifier: GO:0002100
Parent terms: is a tRNA wobble base modification; is a adenosine to inosine editing
